Gene-disease associations from all sources, text mining included, DisGeNET
Organism: Homo sapiens

Biliary atresia with splenic malformation syndrome: CFC1
Biliary carcinoma: SPARC
Biliary hamartoma: ALB, TP53
Bilobate gallbladder: B3GLCT
Biloma: TMPRSS11D
Bing-Neel syndrome: MYD88, BTK, EFS
Binge Drinking: EFHD2, CYP2E1, SIRT1
Binge eating disorder: CNR1, DRD1, DRD2, DRD4
Binswanger Disease: SDHAF1, NOTCH3, APOE, L2HGDH
Biotin deficiency: BTD, HLCS, SLC5A6, AKT1
Biotin deficiency disease: BTD, SLC5A6, AKT1, HLCS
Biotin-dependent carboxylase deficiency, unspecified: BTD
Bipartite calcaneus: FLNA, FLNB
Biphasic Pulmonary Blastoma: CD74, KIT
Birdshot chorioretinitis: HLA-A
Birk-Barel Mental Retardation Dysmorphism Syndrome: KCNK9
Birth length: HMGA2, DCST2
Birthmark: GNAQ
Bisphosphonate-Associated Osteonecrosis of the Jaw: RBMS3
Bite Cell Count (procedure): KCNN4
Biting self: ATP1A1, MECP2, NAA15, TRAF7
Biventricular congestive heart failure: SMCP, MOCOS, ZC4H2
Biventricular dilatation: P4HB
Bizarre leiomyoma: ESR1, FH, PGR
Blackout - symptom: GABRA1, KCND2, NELL1, NOS2
Bladder dysplasia: KRAS
Bladder hyperplasia: COX2, PTGS2, MTCO2P12
Bladder outflow obstruction: KCNE1, KCNQ1, KCNQ3, KCNQ5, SLC24A3
Bladder papilloma: FGFR3, TP53BP1, KRT20
Bladder polyp: STK11, IL17A, IL17RA, IL17RC
Bladder trabeculation: PIGN
Bladder wall thickening: EGF
Blanching of skin: HBG2
Bland White Garland Syndrome: MYRF, TMEM258
Blast cell leukemia: ATN1
Blastocystis Infections: IL10
Blastoid Variant Mantle Cell Lymphoma: CCND1, MYC
Blastomycosis: GC, GPT, IL6, IL17A, ERC2
Bleeding Disorder Due To P2RY12 Defect: P2RY12, MED12L
Bleeding Disorder due to Defective Thromboxane A2 Receptor: TBXA2R
